Organism: Candida albicans SC5314
Source: Gene Ontology annotations
Aspect: cellular component
Evidence codes: IBA biological aspect of ancestor

Genes annotated directly (1):
- CPH1 (homeodomain family transcription factor): part of, IBA

GO term: Ste12p-Dig1p-Dig2p complex
A multiprotein complex that is involved in the transcription regulation of mating genes in the yeast S. cerevisiae.
Identifier: GO:1990526
Parent terms: is a protein-containing complex
